# PMC6547541-13059 2019 1713 MOESM2 ESM.xlsx-Betw UP-Unnamed 25

Organism: Homo sapiens
Source: Enrichr library Rummagene signatures
Set type: gene sets mined from supplementary tables of open-access papers
Resource: https://rummagene.com/

Labelled up (82):
SYT11, RUNX1T1, PFN1, ZFP36L2, LTBP1, PRDM1, JAM3, HK2, TRIM6, SF3B4, EIF5A, PAPPA, NANOS1, HSPA9, HGF, NUP93, SERPINE2, MAPRE3, ELOB, POMC, SGK3, TMC4, SLIRP, GDF15, ZNF385A,
SLIT3, CTSH, VWC2L, TRIM7, RORB, NKX2-2, TMSB4X, PEX14, CCNQ, SNAI2, PSMC2, MOB4, RIPPLY2, HYAL2, RHCG, ZNF414, RPL31, USP2, C8orf44-SGK3, SNTB1, TSHZ1, TSPYL2, HSF4, POLR2E, PSMD4,
LDB2, TCF7, TEAD3, RPL11, PSMB5, PHF1, NFASC, RPS6KA5, RGMA, TCEAL1, NDUFB11, HEY1, EIF5AL1, VEGFB, PRKG1, PIN1, RPL4, NXPH3, KCNMA1, RPS21, NCK2, IRX2, NME2, INS, RPS14,
RAB26, TAF9, PSME1, PPP1CA, NME2P1, KIF1C, NME1-NME2

Study: PMC6547541
